# fenofibrate

Organism: Homo sapiens
Source: DSigDB
Evidence: approved drug, ChEMBL activity

Targets (9):
- TP53 (tumor protein p53)
- KCNH2 (potassium voltage-gated channel subfamily H member 2): Potency 8912.5 nM
- JUN (Jun proto-oncogene, AP-1 transcription factor subunit)
- CYP2C19 (cytochrome P450 family 2 subfamily C member 19): Potency 12589.3 nM
- CYP3A4 (cytochrome P450 family 3 subfamily A member 4)
- CDK1 (cyclin dependent kinase 1)
- CYP1A2 (cytochrome P450 family 1 subfamily A member 2): AC50 5011.87 nM
- CFL1 (cofilin 1)
- CYP2C9 (cytochrome P450 family 2 subfamily C member 9): Potency 5011.9 nM
